neurofilament
Homo sapiens, Harmonizome dataset COMPARTMENTS Text-mining Protein Localization Evidence Scores

A type of intermediate filament found in the core of neuronal axons. Neurofilaments are heteropolymers composed of three type IV polypeptides: NF-L, NF-M, and NF-H (for low, middle, and high molecular weight). Neurofilaments are responsible for the radial growth of an axon and determine axonal diameter. (Gene Ontology, GO_0005883)

Set type: cellular component
Association: protein-cellular component associations from automated text-mining of biomedical literature
Measurement: association by text-mining

Genes (312):
NEFH, NEFM, ENO2, SYP, NEFL, GFAP, MBP, NES, MAP2, INA, NGF, TH, CALCA, TAC1, B3GAT1, CALB1, GAN, RBFOX3, CDK5, GAP43, CALB2, CHGA, PVALB, MAPT, CHAT,
DES, ACHE, SRRM1, MAP1B, NGFR, NPY, MAP4, BDNF, DNM2, SST, NCAM1, NTF3, GDNF, FGF2, THY1, NPS, VIP, CD34, S100B, SOD2, MAG, TRPV1, SYN1, MOG, ASCL1,
KRT20, CNTF, MPZ, TUBA1A, ISL1, DBH, CD99, APP, PMP22, ALPG, ALPL, ALPP, CRYAB, EDA, GAL, CD68, TUB, OLIG2, POU4F1, PAX6, HSPB1, MB, NEUROD1, GAD2, SAG,
POMC, PHF1, FN1, NRCAM, DCX, PTPA, F8, CNP, AIF1, RTN4, CAST, STMN2, GRP, MTMR2, NDUFB11, KRT7, PDYN, PROS1, SNCG, ARHGEF28, ATF3, NEU2, PTPRC, CALM3, CALM2,
CALM1, TRIM2, PNMT, DSP, GALC, ACTB, ELAVL3, TP53, DDC, CSN1S1, EWSR1, NF2, SYNM, PNPLA6, SLC18A3, ACTG1, CASP3, NTF4, FUT4, UBC, OPN4, NF1, FOS, RHO, CAPN2,
HBA1, PRX, GMFB, HBA2, RPS27A, YWHAQ, RCVRN, UBB, CST3, IGF1, JUN, GLUL, BCS1L, AFP, SLC1A2, ALB, CAPN1, KIF5A, CEND1, MARCHF7, P2RX3, SCN10A, RGMA, VIM, MLANA,
SOX10, SHH, MNX1, KRT8, INS, SPRED1, POU4F2, AQP4, MYOG, MRAP, CAMK2A, NRN1, RTN4R, HCN4, GJB1, APOE, HCN1, PHOX2A, NEUROG1, COX5A, GLB1, PPY, OGT, SDF4, SLC25A12,
CLDN1, KRT18, DLX2, EGR2, CLDN7, PCNA, DCTN1, ASMT, DNTT, TNC, CNTN2, TARDBP, GJB6, HSPA4, DCAF8, GRIN2D, SOX2, GRIA1, NTS, GAD1, TSPO, TRGJP2, ABHD17A, ABHD17AP1, P2RX2,
GSK3A, GSK3B, CCK, SMN2, BHLHE23, KERA, SCN8A, GAST, HSPA12A, NEUROG2, DST, MAPK8, PROM1, LYZ, TPH1, GJA1, FGF1, GCG, S100P, PSEN1, NPY1R, CXCL13, CDK4, MC1R, NECAB1,
PRNP, GLG1, SBF2, CD44, SLC17A6, SLC6A4, TAP1, RET, EFNA4, SLC16A12, SLC1A3, FUS, MMD, MYOD1, TTR, NRBP2, PPP2R2C, GRIN2A, NCAN, NOTCH1, OPN1SW, SCN3A, NAV2, AGAP2, NMNAT1,
AANAT, GDAP1, DPYSL3, NOG, CA4, EGFR, CHI3L1, PAX3, PLP1, TACR1, IL6, ITGAD, ACP3, CDC37L1, CDK5R1, SALL3, CRX, GRIA3, HSPB8, TRPM8, GNS, SMN1, PDGFRA, TSC2, PAX7,
KIF1B, FTL, FTH1, PRKAR1B, PNOC, FGFR4, HCN3, MUCL1, NSMCE3, CA2, P2RX1, NANOG, OTX1, MKI67, BTG4, CAMK2G, SNCAIP, MAGEH1, H1-0, SETX, WNT1, RLBP1, CADM3, NT5C1A, ASIC3,
DCTN5, SNPH, TEF, DBN1, PTPRS, DPYSL2, NTRK1, TNF, AKT1, YWHAB, TPPP3, MMP9
